Rothmund-Thomson syndrome
Rattus norvegicus, Alliance of Genome Resources disease annotations

A skin disease characterized by poikiloderma, congenital bone defects, and an increased risk of osteosarcoma in childhood and skin cancer later in life that has material basis in homozygous or compound heterozygous mutation in the DNA helicase gene RECQL4 on chromosome 8q24.

Identifier: DOID:2732
Synonyms: congenital poikiloderma; poikiloderma congenitale; poikiloderma congenitale of Rothmund-Thomson; poikiloderma congenitales; poikiloderma of Rothmund Thomson; Rothmund-Thomson poikiloderma
Parent terms: is a syndrome; is a Skin Abnormalities; is a Infant, Newborn, Diseases; is a Genetic Skin Diseases; is a DNA Repair-Deficiency Disorders
Child terms with annotated genes: rapadilino syndrome (1)
Evidence codes: IEA electronic annotation

Associated genes (3):
- Anapc1 (anaphase promoting complex subunit 1): implicated via orthology, IEA based on ANAPC1 (Hsa)
- Cript (CXXC repeat containing interactor of PDZ3 domain): implicated via orthology, IEA based on CRIPT (Hsa)
- Recql4 (RecQ like helicase 4): implicated via orthology, IEA based on RECQL4 (Hsa), Recql4 (Mmu)
